eukaryotic translation initiation factor 4F complex (GO:0016281)
Homo sapiens, miEAA, GO Annotations indirect mature

microRNAs (302):
hsa-let-7a-3p, hsa-let-7a-5p, hsa-let-7b-3p, hsa-let-7b-5p, hsa-let-7c-5p, hsa-let-7d-5p, hsa-let-7e-5p, hsa-let-7f-1-3p, hsa-let-7f-5p, hsa-let-7g-5p, hsa-let-7i-5p, hsa-miR-1-3p, hsa-miR-101-3p, hsa-miR-106a-5p, hsa-miR-106b-5p, hsa-miR-10a-5p, hsa-miR-10b-3p, hsa-miR-1229-3p, hsa-miR-1238-3p, hsa-miR-124-3p, hsa-miR-1245b-5p, hsa-miR-1252-3p, hsa-miR-1252-5p, hsa-miR-125a-5p, hsa-miR-125b-5p,
hsa-miR-1260b, hsa-miR-1284, hsa-miR-134-3p, hsa-miR-136-5p, hsa-miR-141-3p, hsa-miR-145-5p, hsa-miR-148b-5p, hsa-miR-149-5p, hsa-miR-151a-5p, hsa-miR-155-5p, hsa-miR-15b-5p, hsa-miR-16-5p, hsa-miR-17-5p, hsa-miR-181b-5p, hsa-miR-183-5p, hsa-miR-185-5p, hsa-miR-186-5p, hsa-miR-1915-3p, hsa-miR-193b-3p, hsa-miR-194-5p, hsa-miR-196a-3p, hsa-miR-197-3p, hsa-miR-19a-3p, hsa-miR-19b-3p, hsa-miR-208a-3p,
hsa-miR-208b-3p, hsa-miR-20a-5p, hsa-miR-20b-5p, hsa-miR-21-5p, hsa-miR-2110, hsa-miR-218-5p, hsa-miR-221-3p, hsa-miR-23b-3p, hsa-miR-23b-5p, hsa-miR-24-3p, hsa-miR-25-3p, hsa-miR-26a-5p, hsa-miR-26b-5p, hsa-miR-28-3p, hsa-miR-2909, hsa-miR-300, hsa-miR-302c-5p, hsa-miR-3126-5p, hsa-miR-3142, hsa-miR-3143, hsa-miR-3150b-3p, hsa-miR-3154, hsa-miR-3161, hsa-miR-3162-5p, hsa-miR-3187-3p,
hsa-miR-3189-5p, hsa-miR-3190-3p, hsa-miR-3200-3p, hsa-miR-3202, hsa-miR-320a-3p, hsa-miR-328-5p, hsa-miR-331-3p, hsa-miR-345-3p, hsa-miR-34a-5p, hsa-miR-34c-3p, hsa-miR-3609, hsa-miR-361-5p, hsa-miR-3611, hsa-miR-3613-3p, hsa-miR-3613-5p, hsa-miR-3617-5p, hsa-miR-3622b-5p, hsa-miR-3658, hsa-miR-3660, hsa-miR-3663-5p, hsa-miR-3674, hsa-miR-3686, hsa-miR-3688-5p, hsa-miR-3689d, hsa-miR-3691-5p,
hsa-miR-370-5p, hsa-miR-371a-5p, hsa-miR-371b-5p, hsa-miR-372-5p, hsa-miR-373-5p, hsa-miR-374a-3p, hsa-miR-375-3p, hsa-miR-376b-5p, hsa-miR-376c-5p, hsa-miR-377-5p, hsa-miR-378a-3p, hsa-miR-378a-5p, hsa-miR-381-3p, hsa-miR-3919, hsa-miR-3927-3p, hsa-miR-411-5p, hsa-miR-421, hsa-miR-423-3p, hsa-miR-424-5p, hsa-miR-4271, hsa-miR-4275, hsa-miR-4289, hsa-miR-4302, hsa-miR-4305, hsa-miR-4306,
hsa-miR-4312, hsa-miR-4319, hsa-miR-4330, hsa-miR-4422, hsa-miR-4428, hsa-miR-4435, hsa-miR-4438, hsa-miR-4445-3p, hsa-miR-4450, hsa-miR-4458, hsa-miR-4467, hsa-miR-4476, hsa-miR-4500, hsa-miR-4510, hsa-miR-4519, hsa-miR-452-3p, hsa-miR-4526, hsa-miR-4533, hsa-miR-455-3p, hsa-miR-4644, hsa-miR-4649-3p, hsa-miR-4650-3p, hsa-miR-4652-3p, hsa-miR-4663, hsa-miR-4666a-3p,
hsa-miR-4667-5p, hsa-miR-4668-3p, hsa-miR-4699-5p, hsa-miR-4700-5p, hsa-miR-4701-5p, hsa-miR-4709-3p, hsa-miR-4716-3p, hsa-miR-4716-5p, hsa-miR-4723-5p, hsa-miR-4724-3p, hsa-miR-4725-3p, hsa-miR-4732-3p, hsa-miR-4742-5p, hsa-miR-4743-3p, hsa-miR-4752, hsa-miR-4755-3p, hsa-miR-4758-3p, hsa-miR-4760-3p, hsa-miR-4766-5p, hsa-miR-4777-5p, hsa-miR-4781-3p, hsa-miR-4784, hsa-miR-4796-3p, hsa-miR-4802-5p, hsa-miR-484,
hsa-miR-493-3p, hsa-miR-497-5p, hsa-miR-499a-5p, hsa-miR-5008-5p, hsa-miR-503-5p, hsa-miR-505-5p, hsa-miR-5089-5p, hsa-miR-5092, hsa-miR-5093, hsa-miR-518d-5p, hsa-miR-518e-5p, hsa-miR-518f-5p, hsa-miR-519a-5p, hsa-miR-519b-5p, hsa-miR-519c-5p, hsa-miR-519d-3p, hsa-miR-520c-3p, hsa-miR-520c-5p, hsa-miR-520g-5p, hsa-miR-522-5p, hsa-miR-523-5p, hsa-miR-526a-5p, hsa-miR-526b-3p, hsa-miR-543, hsa-miR-548ah-5p,
hsa-miR-548al, hsa-miR-548c-3p, hsa-miR-548s, hsa-miR-552-3p, hsa-miR-5583-3p, hsa-miR-5584-5p, hsa-miR-562, hsa-miR-5680, hsa-miR-5693, hsa-miR-5698, hsa-miR-5699-5p, hsa-miR-582-5p, hsa-miR-585-5p, hsa-miR-588, hsa-miR-590-3p, hsa-miR-599, hsa-miR-6077, hsa-miR-6089, hsa-miR-6127, hsa-miR-6129, hsa-miR-6130, hsa-miR-6131, hsa-miR-6133, hsa-miR-6134, hsa-miR-615-3p,
hsa-miR-616-5p, hsa-miR-619-5p, hsa-miR-625-5p, hsa-miR-628-5p, hsa-miR-641, hsa-miR-644a, hsa-miR-6504-3p, hsa-miR-6506-5p, hsa-miR-6507-5p, hsa-miR-651-3p, hsa-miR-670-3p, hsa-miR-670-5p, hsa-miR-6750-5p, hsa-miR-6757-5p, hsa-miR-6764-5p, hsa-miR-6765-3p, hsa-miR-6768-5p, hsa-miR-6770-3p, hsa-miR-6771-3p, hsa-miR-6780b-5p, hsa-miR-6790-3p, hsa-miR-6794-5p, hsa-miR-6795-5p, hsa-miR-6798-5p, hsa-miR-6813-3p,
hsa-miR-6821-3p, hsa-miR-6822-5p, hsa-miR-6825-5p, hsa-miR-6828-5p, hsa-miR-6831-5p, hsa-miR-6833-5p, hsa-miR-6834-5p, hsa-miR-6835-3p, hsa-miR-6838-5p, hsa-miR-6843-3p, hsa-miR-6848-3p, hsa-miR-6851-5p, hsa-miR-6857-5p, hsa-miR-6870-5p, hsa-miR-6873-5p, hsa-miR-6874-3p, hsa-miR-6875-5p, hsa-miR-6876-5p, hsa-miR-6885-5p, hsa-miR-6887-5p, hsa-miR-7-5p, hsa-miR-7106-5p, hsa-miR-7109-5p, hsa-miR-7111-5p, hsa-miR-7113-3p,
hsa-miR-7114-5p, hsa-miR-7151-3p, hsa-miR-7160-5p, hsa-miR-744-5p, hsa-miR-765, hsa-miR-769-3p, hsa-miR-769-5p, hsa-miR-7845-5p, hsa-miR-7849-3p, hsa-miR-8056, hsa-miR-8077, hsa-miR-8080, hsa-miR-8089, hsa-miR-8485, hsa-miR-885-3p, hsa-miR-885-5p, hsa-miR-891a-3p, hsa-miR-92a-3p, hsa-miR-93-3p, hsa-miR-93-5p, hsa-miR-935, hsa-miR-941, hsa-miR-9500, hsa-miR-96-3p, hsa-miR-96-5p,
hsa-miR-98-3p, hsa-miR-98-5p
